# Epsilon Cells

Organism: Homo sapiens
Source: Enrichr library PanglaoDB Augmented 2021
Set type: marker genes of a cell type
Resource: https://panglaodb.se/

Genes (138):
A1CF, A2M, ABCA8, ABCG8, ACOX2, ACSL1, ACSS3, ADAMTS6, ADH1A, ADH1B, ADH6, AFF3, AFM, AGT, AGTR1, AGXT2, ALB, ALDOB, AMBP, ANXA13, APOA1, APOA4, APOB, APOC3, APOH,
AQP7, ARX, ASGR1, BHMT, BMP4, C1S, C2orf72, C6, C7, C8A, CALCR, CD109, CFI, CGNL1, CHRD, CLDN2, CLRN3, COL12A1, COL22A1, CORIN, COX6A2, CYP3A4, ELOVL2, ENPEP, EYA4,
F10, F11, F2, F7, FABP1, FAM124A, FAXDC2, FGA, FGB, FGG, FRZB, FZD4, GC, GHRL, GHRLOS, GJB1, GRAMD2A, HABP2, HMGCS2, HNF1A, HNF4A, HPN, HRH2, IGF2, ITGA4,
KALRN, KIF12, KRT8, MAOB, MASP1, MATN2, MOGAT2, MTTP, MYO1A, NKX2-2, NPY1R, NR0B2, NR1H4, OIT3, OLFML3, OPRK1, OTC, PAH, PCK1, PCSK6, PHGR1, PLA2G12B, PLA2G2A, PLEKHA6, PLPP3,
PON1, PON3, PPARGC1A, PRODH2, PROX1, PTGER4, RBP4, RGN, RNF128, S100A6, SEC16B, SERPINA3, SERPINA4, SERPINA5, SERPINA6, SERPINA7, SGK2, SLC17A4, SLC28A1, SLC2A2, SLC39A5, SLC6A16, SLC7A9, SMLR1, SORBS1,
SORBS2, SPINK1, SPTSSB, THSD4, TM4SF4, TM4SF5, TM6SF2, TMEM82, TTR, UGT2A3, VSTM2L, VTN, XYLB
